PD236278
Homo sapiens, Probes & Drugs

Targets (8):
- ADRA1A (adrenoceptor alpha 1A): biochemical pActivity 7.23
- ADRA1B (adrenoceptor alpha 1B): biochemical pActivity 7.23
- HTR6 (5-hydroxytryptamine receptor 6): cellular pActivity 6.22
- HTR5A (5-hydroxytryptamine receptor 5A): cellular pActivity 7.12
- ADRA1D (adrenoceptor alpha 1D): biochemical pActivity 7.23
- HTR1A (5-hydroxytryptamine receptor 1A): biochemical pActivity 7.0; cellular pActivity 7.0
- HTR2A (5-hydroxytryptamine receptor 2A): cellular pActivity 5.92
- HTR7 (5-hydroxytryptamine receptor 7): biochemical pActivity 8.85; cellular pActivity 7.56
